TRAPP complex
Nakaseomyces glabratus CBS 138, Gene Ontology annotations

A large complex that acts as a tethering factor involved in transporting vesicles from the ER through the Golgi to the plasma membrane. A TRAPP (transport protein particle) complex has a core set of proteins which are joined by specific subunits depending on the cellular component where a given TRAPP complex is active.

Identifier: GO:0030008
Synonyms: transport protein particle; transport protein particle complex
Parent terms: is a vesicle tethering complex; is a intracellular protein-containing complex
Aspect: cellular component
Evidence codes: IEA electronic annotation

Genes annotated directly: part of, IEA (4):
CAGL0H04345g, CAGL0K08140g, CAGL0K11253g, CAGL0K06589g
